Organism: Homo sapiens
Source: Probes & Drugs

Targets (217):
- FLT1: biochemical pActivity 7.0
- MAP2K1: biochemical pActivity 5.75
- SBK3: biochemical pActivity 6.28
- MET: biochemical pActivity 6.17
- SIK2: biochemical pActivity 5.77
- RIPK4: biochemical pActivity 6.52
- FES: biochemical pActivity 5.13
- TIE1: biochemical pActivity 6.57
- EPHB6: biochemical pActivity 7.55
- ALK: biochemical pActivity 5.51
- BCR: biochemical pActivity 7.38
- AURKC: inhibitor; biochemical pActivity 8.34
- MINK1: biochemical pActivity 5.74
- SRPK2: biochemical pActivity 6.17
- RIPK1: biochemical pActivity 7.7; cellular pActivity 6.0
- TXK: biochemical pActivity 5.57
- EPHA6: biochemical pActivity 5.33
- MYLK3: biochemical pActivity 7.82
- ABL1: biochemical pActivity 7.38
- PIP5K1A: biochemical pActivity 6.89
- RPS6KA2: biochemical pActivity 5.7
- MARK2: biochemical pActivity 5.85
- TYRO3: biochemical pActivity 5.9
- MELK: biochemical pActivity 6.62
- ITK: biochemical pActivity 6.46
- STK17A: biochemical pActivity 5.05
- STK10: biochemical pActivity 6.92
- AXL: biochemical pActivity 6.68
- PRP4K: biochemical pActivity 5.6
- TBK1: biochemical pActivity 7.26
- FGR: biochemical pActivity 6.1
- STK26: biochemical pActivity 5.46
- TLK1: biochemical pActivity 5.4
- MAP3K4: biochemical pActivity 5.6
- TESK1: biochemical pActivity 5.25
- TTK: biochemical pActivity 5.09
- MKNK2: biochemical pActivity 5.28
- MAP3K13 (mitogen-activated protein kinase kinase kinase 13): biochemical pActivity 6.75
- AURKAIP1: biochemical pActivity 9.22
- NTRK3: biochemical pActivity 6.7
- PRKAA2: biochemical pActivity 6.46
- MYLK4: biochemical pActivity 5.66
- PRKD2: biochemical pActivity 5.3
- INSRR: biochemical pActivity 6.54
- DDR1: biochemical pActivity 7.55
- AURKB: inhibitor; biochemical pActivity 7.74; cellular pActivity 6.51
- PKN2: biochemical pActivity 5.3
- MERTK (MER proto-oncogene, tyrosine kinase): biochemical pActivity 5.77
- EPHB4: biochemical pActivity 5.77
- MAPK10: biochemical pActivity 5.55
- MARK3: biochemical pActivity 5.6
- TEC: biochemical pActivity 5.06
- SIK1: biochemical pActivity 5.6
- STK38L: biochemical pActivity 5.16
- ABL2: biochemical pActivity 8.4
- SRPK1: biochemical pActivity 7.09
- WEE2: biochemical pActivity 5.38
- RPS6KA1: biochemical pActivity 5.1
- MAPKAPK2: biochemical pActivity 5.42
- NTRK1: biochemical pActivity 7.42
- MARK4: biochemical pActivity 5.31
- MAP3K19: biochemical pActivity 7.29
- BMPR2: biochemical pActivity 5.15
- RPS6KA3: biochemical pActivity 5.19
- SLK (STE20 like kinase): biochemical pActivity 7.09
- FLT4: biochemical pActivity 5.72
- IRAK3: biochemical pActivity 5.25
- CSNK2A1: biochemical pActivity 6.4
- ROS1: biochemical pActivity 6.21
- PDGFRB: biochemical pActivity 6.51
- BTK: biochemical pActivity 5.36
- PRKCQ: biochemical pActivity 5.28
- DAPK3: biochemical pActivity 5.86
- PLK4: biochemical pActivity 8.04
- CDKL2: biochemical pActivity 7.31
- AAK1: biochemical pActivity 6.54
- STK25: biochemical pActivity 5.32
- MAP3K11: biochemical pActivity 6.17
- FGFR2: biochemical pActivity 6.24
- LCK: inhibitor; biochemical pActivity 7.15
- MARK1: biochemical pActivity 5.31
- NUAK1: biochemical pActivity 6.7
- FGFR3: biochemical pActivity 6.09
- JAK2: biochemical pActivity 6.72
- NUAK2: biochemical pActivity 6.28
- SYK: biochemical pActivity 5.75
- ERBB3: biochemical pActivity 5.15
- PAK1: biochemical pActivity 5.36
- ACVRL1: biochemical pActivity 5.02
- JAK3: biochemical pActivity 6.2
- PAK5 (p21 (RAC1) activated kinase 5): biochemical pActivity 5.48
- ERN1: biochemical pActivity 5.25
- DLK1: biochemical pActivity 7.45
- CSF1R: biochemical pActivity 5.75
- MAP2K6: biochemical pActivity 5.58
- PKN1: biochemical pActivity 5.82
- PAK3: biochemical pActivity 5.48
- TAOK1: biochemical pActivity 6.82
- YES1: biochemical pActivity 6.33
- LIMK1: biochemical pActivity 5.58
- MAP2K2: biochemical pActivity 5.7
- MAP4K2: biochemical pActivity 5.58
- CAMK1G: biochemical pActivity 5.19
- LRRK2: biochemical pActivity 6.2
- HCK: biochemical pActivity 5.21
- EPHB1: biochemical pActivity 5.72
- TEK (TEK receptor tyrosine kinase): biochemical pActivity 6.35
- PAK2: biochemical pActivity 5.24
- BMX: biochemical pActivity 5.58
- STK11: biochemical pActivity 5.89
- PAK4: biochemical pActivity 5.37
- EIF2AK4: biochemical pActivity 5.72
- KDR (kinase insert domain receptor): biochemical pActivity 5.7
- CDK11A: biochemical pActivity 6.58
- MYLK2: biochemical pActivity 7.37
- HUNK: biochemical pActivity 5.01
- MYLK: biochemical pActivity 7.82
- RET: biochemical pActivity 7.58
- AURKB-A: biochemical pActivity 7.72
- LATS1: biochemical pActivity 5.26
- ANKK1: biochemical pActivity 5.25
- TAOK2: biochemical pActivity 6.37
- JAK1: biochemical pActivity 5.23
- NTRK2 (neurotrophic receptor tyrosine kinase 2): biochemical pActivity 6.62
- MAP3K20: biochemical pActivity 5.55
- STK3: biochemical pActivity 6.29
- DCLK3: biochemical pActivity 5.44
- TNIK: biochemical pActivity 5.75
- CDK16: biochemical pActivity 6.64
- EPHA4: biochemical pActivity 5.37
- PRKAA1: biochemical pActivity 5.96
- FYN: biochemical pActivity 6.28
- BLK: biochemical pActivity 5.66
- KIT: biochemical pActivity 6.54
- BMPR1B (bone morphogenetic protein receptor type 1B): biochemical pActivity 5.96
- SRPK3: biochemical pActivity 6.62
- TGFBR1: biochemical pActivity 5.08
- MAP4K3: biochemical pActivity 6.54
- RIOK2: biochemical pActivity 6.6
- FER: biochemical pActivity 5.38
- GAK: biochemical pActivity 5.5
- INSR: biochemical pActivity 6.2
- CAMKK1: biochemical pActivity 5.34
- CSNK2A2: biochemical pActivity 6.4
- GRK4: biochemical pActivity 6.4
- STK16: biochemical pActivity 6.21
- EPHA1: biochemical pActivity 6.0
- MAP3K7: biochemical pActivity 5.64
- LATS2: biochemical pActivity 5.19
- LIMK2: biochemical pActivity 5.58
- ACVR1 (activin A receptor type 1): biochemical pActivity 5.72
- RIOK3: biochemical pActivity 6.22
- WEE1: biochemical pActivity 5.5
- PHKG2: biochemical pActivity 5.36
- ULK3: biochemical pActivity 6.51
- PTK2B: biochemical pActivity 5.58
- FRK (fyn related Src family tyrosine kinase): biochemical pActivity 5.42
- MST1R: biochemical pActivity 5.99
- MAP3K9: biochemical pActivity 6.41
- STK24: biochemical pActivity 5.44
- PIP4K2B: biochemical pActivity 6.85
- FGFR4: biochemical pActivity 5.14
- NEK5: biochemical pActivity 5.38
- MAP4K1: biochemical pActivity 7.14
- CDKL3: biochemical pActivity 6.46
- IRAK4: biochemical pActivity 5.52
- CDK11B: biochemical pActivity 6.54
- BRSK1: biochemical pActivity 5.14
- CYP2C9: biochemical pActivity 4.9
- MUSK: biochemical pActivity 6.52
- PHKG1: biochemical pActivity 5.66
- BMP2K: biochemical pActivity 7.19
- EPHA2: biochemical pActivity 6.08
- MAP2K5: biochemical pActivity 6.58
- DDR2: biochemical pActivity 6.64
- MAP3K12: biochemical pActivity 6.72
- TAOK3: biochemical pActivity 7.09
- MAP3K2: biochemical pActivity 5.96
- PAK6: biochemical pActivity 5.01
- EPHB2: biochemical pActivity 5.25
- MAPK7: biochemical pActivity 5.17
- RPS6KB1 (ribosomal protein S6 kinase B1): biochemical pActivity 5.5
- EPHA8: biochemical pActivity 6.3
- PDGFRA: biochemical pActivity 5.8
- CDK19: biochemical pActivity 6.7
- STK4: biochemical pActivity 6.7
- EGFR: biochemical pActivity 5.8
- LYN: biochemical pActivity 6.19
- MAP4K5: biochemical pActivity 7.08
- EPHA3 (EPH receptor A3): biochemical pActivity 5.82
- CYP1A2: biochemical pActivity 4.71
- PDPK1: biochemical pActivity 5.6
- CSK: biochemical pActivity 5.32
- IKBKE: biochemical pActivity 5.58
- SRC: biochemical pActivity 6.77
- AURKA: inhibitor; biochemical pActivity 8.82; cellular pActivity 7.7
- CHEK1: biochemical pActivity 5.06
- NEK7: biochemical pActivity 5.06
- FLT3: biochemical pActivity 7.52
- CYP3A4: biochemical pActivity 4.55
- TYK2: biochemical pActivity 6.29
- CAMK1: biochemical pActivity 5.16
- CAMK1D: biochemical pActivity 5.31
- MAP3K3: biochemical pActivity 5.72
- MAP3K10: biochemical pActivity 5.75
- CYP19A1 (cytochrome P450 family 19 subfamily A member 1): biochemical pActivity 7.52
- CDKL5: biochemical pActivity 5.55
- FGFR1: biochemical pActivity 6.26
- PKNB: biochemical pActivity 5.66
- TNK1: biochemical pActivity 7.08
- CDK17 (cyclin dependent kinase 17): biochemical pActivity 5.25
- RIOK1: biochemical pActivity 6.44
- LTK: biochemical pActivity 5.12
- MAP4K4: biochemical pActivity 5.62
- TNK2 (tyrosine kinase non receptor 2): biochemical pActivity 5.36
- IGF1R: biochemical pActivity 6.13
- PRKCZ: biochemical pActivity 5.1

Compound: TOZASERTIB
